Organism: Mus musculus
Source: DoRothEA, low-confidence levels D and E
Confidence scale: A (highest, curated) to E (lowest, predicted from motifs or co-expression)

Confidence E, positive mode of regulation (542):
Mier2, Wiz, Gtpbp1, Flad1, Slc35a2, Ticam1, Mien1, Lrrc41, Ggn, Phrf1, Trappc5, Rrp7a, Actr1a, Oaz1, Ctu1, Sf3b4, Alyref, Emg1, Ell, Nubp2, Commd7, Cluh, Fbxl18, Traf4, Adprs,
Wdr24, Zfp953, Kdm6b, Gtpbp6, Polrmt, Nutf2, Mlf2, Rbm42, Prrc2a, Hspd1, Bcl2l12, Bag6, Furin, Ints15, Pfdn6, Ipo4, Spindoc, Utp18, Ankrd9, Dhx34, Bud23, Lsm2, Csnk1g2, Fbxo46, Mafa,
Mrpl28, Txndc11, Mpv17l2, Nxt1, Pprc1, Ppp1r37, Ssu72, Immt, Tmem214, Ranbp3, Ankrd54, Zbtb45, Emc6, Pank4, Poldip3, Arfrp1, Cib1, Micos13, Cmc2, E2f4, Daxx, Pim3, Emd, Srf, Mtg2,
Hspbp1, Asb6, Rbm43, Tbrg4, Spata2l, Snu13, Med24, Dmgdh, Arf1, Ica1l, Bahd1, Bod1, Ntmt1, Ciao2b, Bet1l, Ndufaf8, Traf2, Polr2j, Flii, H2ax, Nelfe, Atad3a, Bcar1, Rnf167, Mrps26,
Sh2b2, Tollip, Mettl1, Ccdc137, Mon1a, Grwd1, Gnb2, Ninj1, Dnajc5, Hnrnpab, Zc3h3, Ctdnep1, Rpp25l, Mbd3, Ythdf1, Pinx1, Lypla2, Repin1, Ppp2r1a, U2af2, Puf60, Map2k3, Slc39a4, Fbxl19, Wbp2,
Cnppd1, Zfp738, Mark2, Use1, Polg, Dapk3, Atg101, Ndufs6, Cactin, Stat3, Pitpnm1, Cd2bp2, Rangap1, Zbtb17, Rfc2, Cuedc2, Tomm34, Sdf4, Fbxo6, Ppp4c, Ydjc, Atp5f1d, Tmem147, Alyreffm1, B4galt3,
Zfp764l1, Csnk1d, Khsrp, Dnaja3, Banf1, Ccdc124, Bysl, Pdap1, Ogfod3, Kat8, Elavl1, Pef1, Ubtd1, Bap1, Gba2, Polr2h, Traf7, Vps4a, Aup1, Tmem208, Elof1, Usf2, Fkbp4, Hsf1, Slc39a1,
Nr2c2ap, Bcl7b, Pdcd6, Cdc42ep1, Cenpb, Nosip, Banp, Mcat, Ube2s, Mrpl14, Isg20l2, Nectin2, Selenop, Psmc4, Slc25a28, Map1s, Pum3, Ptpa, Trim39, Gna11, Mad2l2, Pold2, Cdk16, Ift43, Mrpl52,
Sdhaf2, Dhrs13, Tcof1, Nans, Vac14, Thoc6, Cdk2ap2, Ube2z, Poldip2, Grk6, Spata2, Gatad2a, Creb3, Yars1, Elp5, Lmnb2, Smco4, Ube2j2, Gsk3a, Chtf8, Tbc1d10b, Kxd1, Supt5, Tatdn2, Alyref2,
Manbal, Nelfb, Dazap1, Narf, Smarcb1, Scrib, Nat9, 1700123O20Rik, Upf1, Gnl3, Thap7, Cdr2l, Timm17b, Zfp595, Akt1s1, D8Ertd738e, Pias4, Samd4b, Tnfrsf1a, Prmt2ip, Gadd45gip1, Miip, Mus81, Rnps1, Pfn1,
Phf23, Opa3, Ccdc22, Rbm10, Araf, Trim27, Mrps12, Ap3d1, Abhd8, Zbtb7a, Ppan, Flot1, R3hdm4, Sart1, Tomm40l, Ptbp1, Sbno2, Noc4l, Raver1, Pi4k2a, Cherp, Mfn2, Stk40, Bak1, Strn4,
Tssc4, Jmjd6, Rnf5, Abcf3, Fxr2, Trabd, Mrpl12, Ube2o, Fbrs, Lrwd1, Slc50a1, Foxk2, Prmt1, Iws1, Tpra1, Slc5a6, Zfp579, Klhl25, Fmo5, Mars1, Zfp653, Scand1, Uaca, Trim11, Tnip2,
Smg9, Pqbp1, Cox7a2, Urgcp, Pdxk, Ubqln4, Pus1, Thop1, Hcfc1, Klc2, Esrra, 2310011J03Rik, Atp6v0b, Nr1h2, Psmd3, Kri1, Scaf1, Tmub1, Syngr2, Atg4d, Mgrn1, Maz, Sack1g, Rce1, Tusc2,
Ddx31, Gorasp1, Noc2l, Slc16a3, Akt2, Pnp2, Lsm4, Ddx23, Alkbh5, Snx11, Sco2, Slc35a4, Hnrnpf, Rai1, Stx5a, Pycr2, Prickle3, Rnh1, Brd4, Fam20c, B3gat3, Ddx27, Rrp12, Ncln, Rabl6,
Ppard, Fbxw5, Gnb1l, Trir, Snf8, Dvl1, Txlna, Psenen, Med9, Shisa5, Dctpp1, Map3k14, Sirt6, Rela, Arfip2, Naxe, Eif2b2, Bcr, Fiz1, Surf6, Map2k2, Flywch2, Rps19bp1, Htra2, Imp4,
Farsa, Mul1, Dus3l, Mapkapk2, Timm50, Dgat1, Mrpl4, Hira, Lonp1, Ube2m, Ccdc9, Rfx1, Cope, Dtnbp1, Prcc, Ndufs8, B4galt2, Chmp7, Emc8, Pgp, Txnl4a, Stip1, Mrpl17, Malsu1, Irf7,
Top3a, Tlnrd1, Lage3, Tsc22d4, Mrps2, Serf2, Urm1, Shb, Bckdk, Tbl2, Mamdc4, Smim12, Pmpca, Slc25a22, Mvb12a, Coa4, BC003965, Tbl3, Sgta, Bag1, Psmb4, Plekhm2, Prkab2, Aurkaip1, Armc5,
Urb1, Sdsl, Ifrd2, Zfp593, Apba3, Dohh, Nup62, Impact, Smg5, Dhx30, Slc25a19, Ddx56, Relb, Tfpt, Sf3b5, Nsun5, Abcf1, Ccdc12, Trim28, Pten, Slc25a39, Slc39a3, Rmdn1, 2310061I04Rik, Arpc5l,
Wrnip1, Scyl1, Atf4, Dph2, Tmem11, Msi1, Zfp865, Nudc, Rexo4, Cyc1, Dpm2, Ppp2r2d, Cfap298, Apex2, Dennd4b, Arhgdia, Pdrg1, Atosa, Raly, Ago4, Scamp3, Hdhd5, Tmem115, Jtb, Mypop,
Sgsm3, Sdf2l1, Zfp764, Klf16, Pusl1, Otub1, Nfkbib, Rrp1, Tsen54, Vps37c, Trmt112, Napa, Lsm10, Slc38a12, Zfp574, Nsun4, Rab11b, Sertad1, Pnp, Ogdh, Rbm14, Nudt22, Bcl3, Ctu2, Preb,
Ubald1, Zfp768, Exosc4, Tfeb, Eef1d, Ints5, Slc39a7, Nutf2-ps1, Vps72, Tmem250, Armc6, Adat3, Ruvbl2, Eci1, Ndufab1, Bop1, Ufl1, Aen, Tradd, Zfp457, Mepce, Ddx49, Guk1, Rbck1, Zc3h18,
Med19, Stk11, Edf1, Thap4, Polr3d, Clec16a, Tomm40, Gmeb2, Tead4, Carm1, Pfdn2, Axin1, Pgam5, Znrd2, Zfp787, Tmed9, Nkiras2

Transcription factor: Zfp672 (zinc finger protein 672)
